Organism: Saccharomyces cerevisiae
Source: YeastEnrichr library PPI Hubs BioGRID 2018
Set type: interaction partners of the named gene

Genes (92):
- RPS26A (40S ribosomal protein eS26 RPS26A)
- TSR2 (Tsr2p)
- RQC2 (Rqc2p)
- CRM1 (exportin CRM1)
- NTF2B
- MOG1 (Ran GTPase-binding protein MOG1)
- DHH1 (DExD/H-box ATP-dependent RNA helicase DHH1)
- KAP114 (karyopherin KAP114)
- NUP159 (FG-nucleoporin NUP159)
- NUP42 (FG-nucleoporin NUP42)
- UBP13 (ubiquitin-specific protease UBP13)
- RPS26B (40S ribosomal protein eS26 RPS26B)
- SKP1 (SCF ubiquitin ligase subunit SKP1)
- RPT5 (proteasome regulatory particle base subunit RPT5)
- MMS22 (Mms22p)
- GSP2 (Ran GTPase GSP2)
- SXM1 (Sxm1p)
- RPN1 (proteasome regulatory particle base subunit RPN1)
- RRP12 (mRNA-binding protein RRP12)
- YRB2 (Yrb2p)
- YCK1 (serine/threonine protein kinase YCK1)
- MTR10 (mRNA transport regulator MTR10)
- SSA1 (Hsp70 family ATPase SSA1)
- NTF2A
- YRB30 (Yrb30p)
- SPT2 (Spt2p)
- NUP60 (FG-nucleoporin NUP60)
- SBP1 (Sbp1p)
- PUF3 (mRNA-binding protein PUF3)
- PHO85 (cyclin-dependent serine/threonine-protein kinase PHO85)
- RPN11 (proteasome regulatory particle lid subunit RPN11)
- SEC3 (GTP-Rho binding exocyst subunit SEC3)
- DED1 (DEAD-box ATP-dependent RNA helicase DED1)
- SRM1 (Ran guanyl-nucleotide exchange factor)
- NAB2 (mRNA-binding protein NAB2)
- NSP1 (FG-nucleoporin NSP1)
- Nutf2
- HOM3 (aspartate kinase)
- NUP2 (nucleoporin NUP2)
- SSA4 (Hsp70 family chaperone SSA4)
- CSE1 (importin-alpha export receptor)
- GCN5 (histone acetyltransferase GCN5)
- HSP104 (chaperone ATPase HSP104)
- FAR1 (cyclin-dependent protein serine/threonine kinase inhibiting protein FAR1)
- BLM10 (proteasome activator BLM10)
- CEX1 (COPI-interacting protein CEX1)
- PKIA
- RTR1 (RNA polymerase II subunit B1 CTD phosphatase RTR1)
- BFR1 (Bfr1p)
- DOA1 (Doa1p)
- LTV1 (ribosome biogenesis protein LTV1)
- FRS2 (phenylalanine--tRNA ligase subunit alpha)
- RIO2 (protein kinase RIO2)
- SIR4 (chromatin-silencing protein SIR4)
- YRB1 (Ran GTPase-binding protein YRB1)
- YBR225W (uncharacterized protein)
- SPT10 (Spt10p)
- UTP9 (Utp9p)
- NUP85 (Nup85p)
- UBC
- STE20 (mitogen-activated protein kinase kinase kinase kinase STE20)
- NUS1 (ditrans,polycis-polyprenyl diphosphate synthase)
- SSB2 (Hsp70 family ATPase SSB2)
- NMD5 (Nmd5p)
- SPB4 (ATP-dependent RNA helicase SPB4)
- KAP120 (karyopherin KAP120)
- KAP123 (karyopherin KAP123)
- KAP122 (Kap122p)
- LOS1 (Ran GTPase-binding protein LOS1)
- SLX9 (Slx9p)
- SSM4 (E3 ubiquitin-protein ligase SSM4)
- SHE1 (She1p)
- SSB1 (Hsp70 family ATPase SSB1)
- KAP104 (Kap104p)
- RANGAP1
- PSE1 (importin PSE1)
- SRP1 (karyopherin alpha)
- DIS3 (exosome catalytic subunit DIS3)
- SRP54 (RNA-binding signal recognition particle subunit SRP54)
- UTP8 (Utp8p)
- SLF1 (Slf1p)
- RNA1 (GTPase-activating protein RNA1)
- BUD5 (Ras family guanine nucleotide exchange factor BUD5)
- KAP95 (karyopherin beta)
- RPN10 (proteasome regulatory particle base subunit RPN10)
- PAB1 (polyadenylate-binding protein)
- GTA1 (Gta1p)
- SRO9 (Sro9p)
- KSP1 (putative serine/threonine protein kinase KSP1)
- NTF2 (Ran GTPase-binding protein NTF2)
- PRP43 (DEAH-box ATP-dependent RNA helicase PRP43)
- MSN5 (karyopherin MSN5)

Gene list: GSP1
